Organism: Xenopus tropicalis
Source: Alliance of Genome Resources disease annotations
Evidence codes: IEA electronic annotation

Associated genes (1):
- minpp1 (multiple inositol-polyphosphate phosphatase 1): implicated via orthology, IEA based on MINPP1 (Hsa)

Disease: pontocerebellar hypoplasia type 16
A pontocerebellar hypoplasia characterized by hypotonia and severe global developmental delay apparent from early infancy that has material basis in homozygous or compound heterozygous mutation in the MINPP1 gene on chromosome 10q23.2.
Identifier: DOID:0112333
Synonyms: PCH16
Parent terms: is a autosomal recessive disease; is a pontocerebellar hypoplasia
